# Parkinson's disease 19A

Organism: Rattus norvegicus
Source: Rat Genome Database disease ontology annotations
Evidence codes: ISO sequence orthology

An early-onset Parkinson's diseas that has material basis in homozygous mutation in the DNAJC6 gene on chromosome 1p31.

Genes annotated directly (1):
- Dnajc6 (DnaJ heat shock protein family (Hsp40) member C6): ISO from OMIM; ISO from ClinVar PMID:16199547

Identifier: DOID:0060891
Synonyms: juvenile onset Parkinson's disease 19A; juvenile onset Parkinson disease 19A; PARK19A; Parkinson's disease 19, juvenile-onset; Parkinson disease 19, juvenile-onset
Parent terms: is a autosomal recessive disease; is a early-onset Parkinson's disease
